# SMARCA5 (SNF2 related chromatin remodeling ATPase 5)

Organism: Homo sapiens
Source: RegNetwork

Targets (13):
- BAZ1A (bromodomain adjacent to zinc finger domain 1A)
- BAZ1B (bromodomain adjacent to zinc finger domain 1B)
- BAZ2A (bromodomain adjacent to zinc finger domain 2A)
- CHRAC1 (chromatin accessibility complex subunit 1)
- CREB1 (cAMP responsive element binding protein 1)
- DNMT3B (DNA methyltransferase 3 beta)
- H3-3A (H3.3 histone A)
- H4C16 (H4 histone 16)
- HDAC2 (histone deacetylase 2)
- MAF (MAF bZIP transcription factor)
- RAD21 (RAD21 cohesin complex component)
- RSF1 (remodeling and spacing factor 1)
- SATB1 (SATB homeobox 1)
